# TRIF-mediated TLR3/TLR4 signaling

Organism: Homo sapiens
Source: Harmonizome dataset Reactome Pathways 2014
Set type: pathway

Genes (99):
- RIPK2 (receptor interacting serine/threonine kinase 2)
- FOS (Fos proto-oncogene, AP-1 transcription factor subunit)
- LY96 (lymphocyte antigen 96)
- JUN (Jun proto-oncogene, AP-1 transcription factor subunit)
- JAK1 (Janus kinase 1)
- S100B (S100 calcium binding protein B)
- DHX9 (DExH-box helicase 9)
- BIRC3 (baculoviral IAP repeat containing 3)
- RPS6KA2 (ribosomal protein S6 kinase A2)
- UBB (ubiquitin B)
- DUSP6 (dual specificity phosphatase 6)
- JAK2 (Janus kinase 2)
- RPS6KA1 (ribosomal protein S6 kinase A1)
- TAB2 (TGF-beta activated kinase 1 (MAP3K7) binding protein 2)
- IKBKG (inhibitor of nuclear factor kappa B kinase regulatory subunit gamma)
- MAP2K7 (mitogen-activated protein kinase kinase 7)
- NOD1 (nucleotide binding oligomerization domain containing 1)
- MEF2A (myocyte enhancer factor 2A)
- IRF3 (interferon regulatory factor 3)
- UBE2V1 (ubiquitin conjugating enzyme E2 V1)
- PPP2CB (protein phosphatase 2 catalytic subunit beta)
- CHUK (component of inhibitor of nuclear factor kappa B kinase complex)
- DUSP4 (dual specificity phosphatase 4)
- TLR4 (toll like receptor 4)
- UBC (ubiquitin C)
- IL6ST (interleukin 6 cytokine family signal transducer)
- IRAK2 (interleukin 1 receptor associated kinase 2)
- IL6 (interleukin 6)
- NFKBIB (NFKB inhibitor beta)
- MAPK3 (mitogen-activated protein kinase 3)
- PPP2R5D (protein phosphatase 2 regulatory subunit B'delta)
- SAA1 (serum amyloid A1)
- TICAM1 (TIR domain containing adaptor molecule 1)
- MAP2K2 (mitogen-activated protein kinase kinase 2)
- TLR3 (toll like receptor 3)
- UBA52 (ubiquitin A-52 residue ribosomal protein fusion product 1)
- UBE2D2 (ubiquitin conjugating enzyme E2 D2)
- TAB3 (TGF-beta activated kinase 1 (MAP3K7) binding protein 3)
- RIPK3 (receptor interacting serine/threonine kinase 3)
- RPS6KA3 (ribosomal protein S6 kinase A3)
- SARM1 (sterile alpha and TIR motif containing 1)
- PPP2R1B (protein phosphatase 2 scaffold subunit Abeta)
- MAPKAPK3 (MAPK activated protein kinase 3)
- MAP2K1 (mitogen-activated protein kinase kinase 1)
- MAP3K7 (mitogen-activated protein kinase kinase kinase 7)
- MEF2C (myocyte enhancer factor 2C)
- TYK2 (tyrosine kinase 2)
- APP (amyloid beta precursor protein)
- RELA (RELA proto-oncogene, NF-kB subunit)
- MAPK7 (mitogen-activated protein kinase 7)
- CDK1 (cyclin dependent kinase 1)
- NFKB1 (nuclear factor kappa B subunit 1)
- BIRC2 (baculoviral IAP repeat containing 2)
- MAPK11 (mitogen-activated protein kinase 11)
- RPS27A (ribosomal protein S27a)
- MAP2K6 (mitogen-activated protein kinase kinase 6)
- DUSP3 (dual specificity phosphatase 3)
- TANK (TRAF family member associated NFKB activator)
- RIPK1 (receptor interacting serine/threonine kinase 1)
- AGER (advanced glycosylation end-product specific receptor)
- NOD2 (nucleotide binding oligomerization domain containing 2)
- DUSP7 (dual specificity phosphatase 7)
- CREB1 (cAMP responsive element binding protein 1)
- TAB1 (TGF-beta activated kinase 1 (MAP3K7) binding protein 1)
- IRF7 (interferon regulatory factor 7)
- HMGB1 (high mobility group box 1)
- MAP2K4 (mitogen-activated protein kinase kinase 4)
- TICAM2 (TIR domain containing adaptor molecule 2)
- MAPK1 (mitogen-activated protein kinase 1)
- NFKBIA (NFKB inhibitor alpha)
- MAPK8 (mitogen-activated protein kinase 8)
- MAP2K3 (mitogen-activated protein kinase kinase 3)
- MAPK14 (mitogen-activated protein kinase 14)
- IKBKE (inhibitor of nuclear factor kappa B kinase subunit epsilon)
- RPS6KA5 (ribosomal protein S6 kinase A5)
- MAPK10 (mitogen-activated protein kinase 10)
- ATF1 (activating transcription factor 1)
- UBE2D1 (ubiquitin conjugating enzyme E2 D1)
- PTPN11 (protein tyrosine phosphatase non-receptor type 11)
- PPP2CA (protein phosphatase 2 catalytic subunit alpha)
- MAPKAPK2 (MAPK activated protein kinase 2)
- UBE2D3 (ubiquitin conjugating enzyme E2 D3)
- IRAK1 (interleukin 1 receptor associated kinase 1)
- IL6R (interleukin 6 receptor)
- ATF2 (activating transcription factor 2)
- ELK1 (ETS transcription factor ELK1)
- UBE2N (ubiquitin conjugating enzyme E2 N)
- S100A12 (S100 calcium binding protein A12)
- CASP8 (caspase 8)
- NFKB2 (nuclear factor kappa B subunit 2)
- PPP2R1A (protein phosphatase 2 scaffold subunit Aalpha)
- MAPK9 (mitogen-activated protein kinase 9)
- TRAF6 (TNF receptor associated factor 6)
- TBK1 (TANK binding kinase 1)
- CD14 (CD14 molecule)
- IKBKB (inhibitor of nuclear factor kappa B kinase subunit beta)
- TRAF3 (TNF receptor associated factor 3)
- FADD (Fas associated via death domain)
- MYD88 (MYD88 innate immune signal transduction adaptor)

Link: http://www.reactome.org/PathwayBrowser/#/R-HSA-937061
